N4-(beta-N-acetylglucosaminyl)-L-asparaginase activity
Mus musculus, Gene Ontology annotations

Catalysis of the reaction: N(4)-(beta-N-acetyl-D-glucosaminyl)-L-asparagine + H2O = N-acetyl-beta-D-glucosaminylamine + L-aspartate + H+.

Identifier: GO:0003948
Parent terms: is a hydrolase activity, acting on carbon-nitrogen (but not peptide) bonds, in linear amides
Aspect: molecular function
Evidence codes: IBA biological aspect of ancestor; IDA direct assay; IEA electronic annotation; ISO sequence orthology

Genes annotated directly (1):
- Aga (aspartylglucosaminidase): enables, IDA PMID:8586423; IEA; IBA; ISO
